Organism: Homo sapiens
Source: Harmonizome dataset HMDB Metabolites of Enzymes
Set type: metabolite
Association: protein-metabolite associations by manual literature curation
Measurement: association by literature curation

Genes (34):
- LIPG (lipase G, endothelial type)
- APOA1 (apolipoprotein A1)
- MOGAT2 (monoacylglycerol O-acyltransferase 2)
- DGAT2 (diacylglycerol O-acyltransferase 2)
- APOC3 (apolipoprotein C3)
- CPT2 (carnitine palmitoyltransferase 2)
- PNLIPRP1 (pancreatic lipase related protein 1)
- LIPE (lipase E, hormone sensitive type)
- PLB1 (phospholipase B1)
- CPT1A (carnitine palmitoyltransferase 1A)
- APOE (apolipoprotein E)
- MOGAT3 (monoacylglycerol O-acyltransferase 3)
- PNLIP (pancreatic lipase)
- CES1 (carboxylesterase 1)
- LIPC (lipase C, hepatic type)
- MOGAT1 (monoacylglycerol O-acyltransferase 1)
- PNPLA4 (patatin like domain 4, phospholipase and triacylglycerol lipase)
- CEL (carboxyl ester lipase)
- PNPLA3 (patatin like domain 3, 1-acylglycerol-3-phosphate O-acyltransferase)
- DGAT1 (diacylglycerol O-acyltransferase 1)
- SLC27A1 (solute carrier family 27 member 1)
- MGLL (monoglyceride lipase)
- LPL (lipoprotein lipase)
- APOA5 (apolipoprotein A5)
- CETP (cholesteryl ester transfer protein)
- LIPF (lipase F, gastric type)
- LIPA (lipase A, lysosomal acid type)
- CD36 (CD36 molecule (CD36 blood group))
- APOB (apolipoprotein B)
- CPT1B (carnitine palmitoyltransferase 1B)
- APOA4 (apolipoprotein A4)
- P4HB (prolyl 4-hydroxylase subunit beta)
- MTTP (microsomal triglyceride transfer protein)
- PNLIPRP2 (pancreatic lipase related protein 2 (gene/pseudogene))

Set: TG(20:2n6/16:1(9Z)/20:3n6)
Link: http://www.hmdb.ca/metabolites/HMDB53369
